small RNA 2'-O-ribose methyltransferase activity
Canis lupus familiaris, Gene Ontology annotations

Catalysis of the transfer of a methyl group from S-adenosyl-L-methionine to the oxygen atom of a nucleoside residue in a small RNA molecule. Reaction: S-adenosyl-L-methionine + small RNA = S-adenosyl-L-homocysteine + small RNA containing a 3'-terminal 2'-O-methylnucleotide.

Identifier: GO:0090486
Synonyms: small RNA 2'-O-methyltransferase; small RNA 2'-O-methyltransferase activity
Parent terms: is a RNA 2'-O-methyltransferase activity
Aspect: molecular function
Evidence codes: IEA electronic annotation

Genes annotated directly (2):
- BCDIN3D (BCDIN3 domain containing RNA methyltransferase): enables, IEA
- HENMT1 (HEN methyltransferase 1): enables, IEA
